Disease: Klatskin's tumor
Species: Drosophila melanogaster
Database: Alliance of Genome Resources disease annotations
Description: An intrahepatic cholangiocarcinoma arising near or at the confluence of the right and left hepatic ducts.
Identifier: DOID:4927
Synonyms: hilar cholangiocarcinoma; hilar cholangiocarcinomas; hilar cholangiocellular carcinoma; Klatskin's tumour; Klatskins tumor; Klatskin tumor
Parent terms: is a intrahepatic cholangiocarcinoma
Evidence codes: IEA electronic annotation

Associated genes (4):
- Lpt (Lost PHDs of trr): implicated via orthology, IEA based on KMT2C (Hsa)
- osa (osa): implicated via orthology, IEA based on ARID1A (Hsa)
- pnr (pannier): implicated via orthology, IEA based on GATA6 (Hsa)
- Ras85D (Ras oncogene at 85D): implicated via orthology, IEA based on KRAS (Hsa)
